Organism: Gallus gallus
Source: miRDB v6.0
Method: targets predicted by MirTarget, scored from 50 to 100; a score above 80 is most likely real

Predicted targets, score 80 to 90 (5):
- SPATA6 (spermatogenesis associated 6)
- MBNL2 (muscleblind like splicing regulator 2)
- ZFYVE1 (zinc finger FYVE-type containing 1)
- KCTD8 (potassium channel tetramerization domain containing 8)
- CSNK1A1 (casein kinase 1 alpha 1)

Transcript models since retired from RefSeq, score 80 or more (13):
- XM_015274401
- XM_015274411
- XM_015274440
- XM_015274431
- XM_015274407
- XM_015274396
- XM_015274385
- XM_015281440
- XM_015274382
- XM_015274392
- XM_015274436
- XM_015274443
- XM_015274425

microRNA: gga-miR-1703-3p
